# Inflammatory and toxic neuropathy

Organism: Homo sapiens
Source: Enrichr library PheWeb 2019
Set type: genes mapped to variants associated with a trait
Resource: http://pheweb.sph.umich.edu/

Genes (18):
- CADM2 (cell adhesion molecule 2)
- CELF2 (CUGBP Elav-like family member 2)
- CLEC2B (C-type lectin domain family 2 member B)
- CUX1 (cut like homeobox 1)
- ENSG00000272781
- MDGA2 (MAM domain containing glycosylphosphatidylinositol anchor 2)
- MEGF6 (multiple EGF like domains 6)
- MIS18A (MIS18 kinetochore protein A)
- MTUS1 (microtubule associated scaffold protein 1)
- OLIG3 (oligodendrocyte transcription factor 3)
- PDGFRL (platelet derived growth factor receptor like)
- PRL (prolactin)
- SLC7A5 (solute carrier family 7 member 5)
- TCERG1L (transcription elongation regulator 1 like)
- TNFAIP3 (TNF alpha induced protein 3)
- ZBTB7A (zinc finger and BTB domain containing 7A)
- ZNF347 (zinc finger protein 347)
- ZNRF2 (zinc and ring finger 2)
